Organism: Mus musculus
Source: MSigDB 2026.2.Mm, GO biological process

Members (29):
- Aoc3 (amine oxidase, copper containing 3)
- Atp1a3 (ATPase, Na+/K+ transporting, alpha 3 polypeptide)
- Brd1 (bromodomain containing 1)
- Crh (corticotropin releasing hormone)
- Crhbp (corticotropin releasing hormone binding protein)
- Cyp1a1 (cytochrome P450, family 1, subfamily a, polypeptide 1)
- Faah (fatty acid amide hydrolase)
- Fos (Fos proto-oncogene, AP-1 transcription factor subunit)
- Foxo3 (forkhead box O3)
- Foxo4 (forkhead box O4)
- Gltp (glycolipid transfer protein)
- Got1 (glutamic-oxaloacetic transaminase 1, soluble)
- Gpi1 (glucose-6-phosphate isomerase 1)
- Hnmt (histamine N-methyltransferase)
- Lrp11 (low density lipoprotein receptor-related protein 11)
- Mdm2 (MDM2 proto-oncogene)
- Nr0b1 (nuclear receptor subfamily 0, group B, member 1)
- Oprl1 (opioid receptor-like 1)
- Penk (preproenkephalin)
- Phb1 (prohibitin 1)
- Pitx3 (paired-like homeodomain transcription factor 3)
- Ppp1r9b (protein phosphatase 1, regulatory subunit 9B)
- Ptpn5 (protein tyrosine phosphatase, non-receptor type 5)
- Reg1 (regenerating islet-derived 1)
- Ren1 (renin 1 structural)
- Sod2 (superoxide dismutase 2, mitochondrial)
- Tgfb1 (transforming growth factor, beta 1)
- Ucn3 (urocortin 3)
- Ugt8a (UDP galactosyltransferase 8A)

Gene set: GOBP_RESPONSE_TO_IMMOBILIZATION_STRESS
response to immobilization stress
Exact source: GO:0035902
